regulation of vitamin d biosynthetic process
Homo sapiens, Harmonizome dataset GO Biological Process Annotations 2015

Any process that modulates the rate frequency or extent of a vitamin D biosynthetic process. Vitamin D biosynthesis is the chemical reactions and pathways resulting in the formation of vitamin D, any of a group of related, fat-soluble compounds that are derived from delta-5,7 steroids and play a central role in calcium metabolism. Specific forms of vitamin D include calciferol (ergocalciferol; vitamin D2) and cholecalciferol (calciol; vitamin D3). (Gene Ontology, GO_0060556)

Link: http://amigo.geneontology.org/amigo/term/GO:0060556
Set type: biological process

Genes (9):
VDR TNF GFI1 CYP27B1 SNAI1 SNAI2 NFKB1 IL1B IFNG
